Organism: Sus scrofa
Source: Gene Ontology annotations
Aspect: biological process
Evidence codes: IEA electronic annotation

Genes annotated directly (1):
- METTL4 (methyltransferase 4, N6-adenosine): involved in, IEA

Further genes annotated to more specific terms (3):
ENDOG, LIG3, SSBP1

GO term: regulation of mitochondrial DNA replication
Any process that modulates the rate, frequency or extent of the process in which new strands of DNA are synthesized in the mitochondrion.
Identifier: GO:0090296
Parent terms: is a regulation of DNA-templated DNA replication; is a regulation of mitochondrial DNA metabolic process
Regulates: regulates mitochondrial DNA replication
Child terms with annotated genes: positive regulation of mitochondrial DNA replication (2); negative regulation of mitochondrial DNA replication (1)
